# aortic regurgitation

Organism: Homo sapiens
Source: Harmonizome dataset HPO Gene-Disease Associations
Set type: phenotype
Association: gene-phenotype associations by mapping disease genes to disease phenotypes
Measurement: association by data aggregation

An aortic valve disease that is characterized by leaking of the aortic valve of the heart causes blood to flow in the reverse direction during ventricular diastole, from the aorta into the left ventricle. (Human Disease Ontology, DOID_57)

Genes (16):
PDSS1, D2HGDH, SKIC3, CHST3, FBN1, SMAD3, ELN, CEP57, C12orf57, COL1A2, GNPTG, FLNA, SLC2A10, GNPTAB, MYH11, IDUA

Link: http://compbio.charite.de/hpoweb/showterm?id=HP:0001659
